Organism: Schizosaccharomyces pombe
Source: PomBase single-locus phenotype annotations

Genes whose perturbation gives this phenotype (3):
- ntp1 (alpha,alpha-trehalase Ntp1): ntp1delta (deletion, cell growth assay) PMID:10223994
- rsv1 (DNA-binding transcription repressor Rsv1): rsv1delta (deletion, cell growth assay) PMID:9372444
- san1 (RING finger protein): san1delta (deletion, cell growth assay) PMID:21324894

Phenotype: normal growth on ethanol
A phenotype in which vegetative cell population growth is normal (i.e. indistinguishable from wild type) in a medium containing ethanol.
Identifier: FYPO:0000960
Synonyms: normal cell population growth in presence of ethanol; normal cell population growth on ethanol; normal cell population growth on to ethyl alcohol; normal vegetative cell population growth on ethanol
Parent terms: is a normal vegetative cell population growth
